Organism: Homo sapiens
Source: HGNC gene groups

Members (2):
- OXSR1 (oxidative stress responsive kinase 1)
- STK39 (serine/threonine kinase 39)

Gene group: OXSR1/STK39 kinase family
Serine/threonine kinase 39 (STLK39; also known as SPAK) and oxidative stress responsive kinase 1 (OXSR1; also known as OSR1) are two serine/threonine protein kinases that regulate the function of ion co-transporters through phosphorylation. The highly conserved C-terminal (CCT) domains of STLK39 and OXSR1 bind to RFx[V/I] peptide sequences from their upstream WNK lysine deficient protein kinases, facilitating their activation via phosphorylation. References: PMID:12471243, PMID:34726826.
Identifier: HGNC group 3683
Parent terms: subgroup of Germinal centre like kinase family
